PMC4458022-12967 2015 490 MOESM2 ESM.xls-B Vs C down-Unnamed 17
Homo sapiens, Enrichr library Rummagene signatures

Study: PMC4458022
Set type: gene sets mined from supplementary tables of open-access papers
Resource: https://rummagene.com/

Labelled down (998):
ADGRL2, ALG1, RFX4, THBS1, TNS2, PARD6G, SYT9, KSR2, CDX1, SH3TC2, MYCBP2, HOXD1, HDAC1, CNR2, PATL1, SLC25A39, TCF7, SMARCAD1, CCDC39, PLCL2, CACNA1C, HSFY2, LRRC8C, FAM163A, WWP1,
NPR1, DHRSX, CACNA2D3, APOBEC3B, MTERF4, ZNRF1, SND1, TTLL10, PRPF39, FARP1, RIPOR1, ATF2, SIK3, PRKAR1B, KCNJ15, TTC4, ZNF488, SLCO3A1, RCCD1, PTPRN2, SPINK7, BMF, MTA1, SPINK13, VWA1,
ZMIZ1, DMRTC1, PLEKHA8P1, PFKL, BTG1, GHRL, TMEM139, KRT86, ARRB1, PCDHGB4, CNTFR, GNG5B, TESC, ZNF536, ENHO, PEG3, LMNTD2, TRIM16, ACTG1, TTYH2, RAB11FIP2, CIDEA, ZNF260, AGBL1, PEDS1,
GDPD3, CEP152, SHISA6, ANKFN1, BDKRB2, CNPY2, ZNF407, ANXA7, ASIC4, DSG1, LAMA1, WLS, TRIM25, ZNRF3, STAB2, ERCC6, PDE2A, SAT1, PHACTR3, AKR1C1, CPB1, SNX31, NOTCH1, PTN, GPRC5D,
ACOXL, WDR81, DHRS4, ITPR1, TPP1, RAB11B, WSCD1, TTC39C, ID2, XXYLT1, PILRB, INSL6, TMEM98, SACK1A, AKAP6, DMRTC1B, ITGA2, PCDHGB8P, TUBA4A, FUT8, NTM, FAM171B, G0S2, ARHGEF7, PRDM16,
PCDHGA6, ADK, HNF1A, SNX20, SETD4, GAS6, USP2, PES1, PCDHGB2, DLG3, TRPV2, CACNA1A, NDUFV2, ADAM20, SCMH1, FAM181A, CLPB, MAFG, PPP1R35, SLC26A9, RNF4, DISC1, ACSF3, RAD51, STX17,
REV3L, ALDH3A1, ADPGK, SYVN1, PDK2, ZMPSTE24, GRTP1, FGF14, BCL11A, RNF32, ADCY8, ACP5, NUTM2G, OR2F1, ENPP4, TBX5, FUS, TSPAN33, USP22, KRTAP5-7, DOCK8, BMP8A, TIPE3, SCTR, XKR5,
MICAL3, PTGDS, OR9Q1, DLX6, PRPSAP2, RXYLT1, FZD10, POLR1H, MOCOS, PPP2R2D, TRIM17, SCAMP5, RNF43, UCK2, MED15, TEX26, ENDOU, KATNIP, KCNMB2, RBP2, KHDC1, OR2F2, VIPR2, NREP, TMEM72,
TXNDC12, CAV2, PPP1R16A, CD209, LRRC52, CHTOP, APOBEC3F, SLC16A7, FBXO24, CTNNA1, TEN1, ACTC1, CERS3, CACNA1G, IL12RB2, CSTF3, CABP7, SERBP1, PCDHGA10, RALGPS1, TOPORS, ABCA3, RAD51D, CPA3, RNF217,
PCDHGA11, ZNF341, ULBP1, BBS4, POU2F3, THY1, PIWIL4, FADD, PCDHGA4, CDK5RAP3, DENND6B, PCNT, PSME4, EMC3, ACOX1, PDPK2P, TMEM254, ACSL6, CLSTN2, TUB, MYO1B, GALNT9, DRAM1, SNTG2, RPTOR,
MACC1, KCNJ10, FIGNL2, CCNQ, OPLAH, ATF7, SLC47A1, EPB41L4A, FBXO38, PAX5, MTUS1, RRM1, SYNE1, STPG2, NSUN4, DHH, PCMTD1, ZFP2, RNF207, SMURF1, GSTK1, MYO3B, SGO1, DEPTOR, NRXN2,
RAET1G, LMX1B, CASTOR2, KCTD1, HIPK1, SLC28A2, ULBP3, PRICKLE2, PPP1R2P1, ABCC9, RAET1L, SEMA3B, FAAP20, TMEM109, CAMTA2, DIPK1B, AKR1C3, NSUN5P2, TRIM7, ADAM7, ZFHX3, ASH1L, AKR1C4, BCDIN3D, DLG2,
LOXL4, ZFAND2A, USP3, MRPL23, SLC24A5, RYR3, GTF2F1, GPT, SH3BP4, EFS, PCDHGB1, CABLES1, CWF19L1, ZNF219, GMPPA, OR2A42, TFPT, MYCN, PRKCZ, CHST9, NRG1, CTAGE1, ASB13, HSPB8, NPEPPS,
RUNX2, LARGE1, PRKAG2, AFAP1L1, GOLGA7B, TTC14, NAPA, NOMO1, EIF2B5, ISM1, NDUFAF6, ANKRD11, CDK6, RRP7BP, AKR1C2, SIX1, PDE4D, SVIL, ZZEF1, WDR77, PCDHGB7, RNF144A, RERG, DPY19L2, CC2D2B,
SGMS1, ABCD1, ASIC2, GTF2A2, TSPAN9, ACCS, HTR2A, PLS1, SLC25A52, ENTPD1, MYT1L, IGF2R, PEBP4, PRPF31, FZD4, MX1, PCDHGA3, VAC14, COG5, SNED1, ZFTA, ANK2, CRPPA, TRAF4, FXYD6P3,
HAND2, PIWIL2, CDH12, COL18A1, DNAJA2, MYO1D, MRPL49, WWTR1, TPT1, MICA, ZNF593, SPARC, GRIN3B, PDPK1, EXOC2, TMF1, MCTP1, USH2A, HOXA6, FAM111A, EPHA2, RAD50, MID1IP1, NMNAT1, KMT2A,
LRRC37A3, ASB6, DNAJC27, APOBEC3D, WDTC1, CASTOR3P, BORCS7, GPSM1, PPFIBP1, DDN, ZNF354B, KANSL3, SPNS3, NOMO3, GRK3, GLIS3, BCLAF3, MMP16, BMP1, RCC1L, DSG2, NARF, KDM1A, GSPT1, HS3ST5,
PCDHGA5, MUC20, FOXO6, SPATA3, NCKAP5L, SLC25A21, TTC34, XKR4, GPR146, NUTM2B, LCMT1, TM6SF1, ATP5MC2, EIF4A1, TSHR, CFAP65, ITK, TPM1, OR2A7, ADAM21, STARD10, DPYD, DDX19B, CATIP, DUSP5,
APOBEC3H, CNOT10, POPDC3, UBA5, MYH1, SNAPC2, MPP3, TMEM61, EBF1, LOXL1, LHFPL3, TMED7, CRK, FAM20C, CCSAP, NOP14, GGA3, TTC28, PCDHGA8, NTN5, PLEKHM1, ING5, CD84, RAET1E, TRIM46,
NSRP1, IGSF21, RAD9B, TAPT1, USP49, GTF2A1, RCAN3, PLXNB3, ACMSD, CDH1, GNG12, PEDS1-UBE2V1, TTLL5, RTN4RL1, TMEM9B, OXCT1, NF1, GNG5, PPP1R2B, HID1, WNT11, FAS, DBH, KANSL1, COMMD1,
EYA3, DMXL2, KCNE2, PFKFB3, CXCR5, TGFA, ST3GAL5, MYO9A, TTC12, ZNF512B, MX2, NAPRT, LETM2, OOEP, EFCAB3, ENOX1, KCNB2, PAXIP1, RNF186, SLC16A12, TBC1D22A, MAGI2, HCN4, ANKRD6, MTHFSD,
USP12, NPSR1, CRTAC1, SFRP4, MSH2, HOXA11, SLC35F3, MSI2, NUTM2A, CHID1, TMOD2, TOLLIP, GNAO1, RRS1, UNC45A, COTL1, VLDLR, MTUS2, MBNL1, RRP12, MAPRE1, RPH3AL, BACH1, FOCAD, MYLK,
EGFLAM, KHDC1L, ITGA6, MACROD1, MEF2C, PEMT, TMED10, PTGER3, PCDHGB5, MSLN, KIF26B, STK32A, SKIDA1, AMPD2, CATSPERB, CLK3, GPC5, KLC2, KIF9, PABPC1L2B, ABLIM3, LNX1, L3MBTL4, CLPTM1L, CDK3,
RAB30, SPRY4, GML, BRD7, NFYC, STAG2, MYH7, PLEKHA2, MELTF, TRIM41, PCOLCE, RIMBP2, TCL1A, ARHGEF28, KCNH7, BNIP2, LY6E, HLX, CTAGE8, AEBP2, PCDHGB6, CTAGE15, SMYD3, DTYMK, CXCL14,
PCDHGA2, CHN1, ITGA1, NUTM2F, MED13L, AS3MT, KLRG1, RNF41, ZNF23, FERD3L, ALDH1L1, TEAD1, TMED7-TICAM2, ENTPD3, EZHIP, ARHGEF15, DDX59, MPPED2, HEATR4, NCAPD2, OR2A1, USP8, TFPI2, SLC37A1, CTAGE9,
FSTL4, ITGAV, HOOK2, PSMD6, LRRC75A, ZBTB7B, CLSTN3, PINX1, OVCA2, ATG10, ST3GAL3, KIRREL3, DMP1, EXO5, RRP7A, VPS29, CTXN2, PRKCE, PTK7, CA11, PRKD1, OR2A4, SYNM, SPATA32, NCBP2,
ICMT, SLC4A3, ITPR3, TRAF7, LRP8, GMDS, MAD2L1, MORC2, NAA38, IL36RN, PDZD7, BICDL2, RBM15, RNASE11, LRFN2, ORMDL3, TBC1D10C, ESRP2, NDUFB6, NFATC3, SORBS2, DCTN1, WEE2, ODAD2, RNASE12,
LCN6, CTBP1, PDK1, THBS2, STX3, GRK6, BDNF, STEAP1B, E4F1, PAIP2B, SSTR5, ALKAL2, BSN, TET2, ADARB1, NSUN5, KRTAP5-10, PAK5, SCAP, VSTM2B, ALG1L2, GATM, LINGO1, HDAC7, PDE5A,
MOB2, NUTM2E, MLEC, CHRNB3, CHRNA4, FLYWCH1, SOCS2, RUVBL1, OCA2, SYN3, SLC30A4, GRHL3, HM13, RGL1, CACNB4, PLCH1, KIF13B, PNPLA2, ZNF652, CTNNA2, LHX1, CHRM2, CSPG4, MEAK7, FOXN3,
DAAM2, TBCE, KCNIP4, DDX39B, SNX27, SGSM2, TTC23, ARHGAP22, TMPRSS11F, ITGA9, ARHGAP15, DGCR8, EXTL3, PLD5, LIPA, PRKG1, TACR3, RD3, NOL4L, BMP8B, KIF27, GOLM2, CBFA2T3, AQP4, ZNF354A,
LMO3, NUTM2D, MROH7, HIVEP2, TMEM154, PDK4, LYNX1-SLURP2, ENC1, SOX12, SYT13, ZEB2, CAPN15, RASA3, LMO1, RAI14, ASRGL1, GUCY2C, MPDU1, CKAP4, TMEM64, MNX1, SLC16A1, CFAP418, MYH4, MYH11,
CABP1, PNPO, SLC22A23, ADCYAP1, CARNMT1, FBXO34, EVX1, SLC1A7, FAM222A, PRR5L, PCDHGA1, EPCAM, ZBTB46, EPC1, PCDHGA9, ACSM3, DPY19L2P1, DHCR24, LMCD1, ITGB2, NRG3, DHRS4L2, NCKAP5, SEC62, GNGT1,
PEA15, TBC1D16, MTX3, PCBP2, NEK8, WDR25, ULBP2, PLEKHA8, COL4A3, TP53I13, SLC25A51, SMIM12, SLC4A9, PRR7, CYB5D2, TICAM2, LRRC37A2, CTAGE4, EDNRB, CORO1A, SOX2, CCNJ, LUZP1, FOXP1, TMEM132A,
TMEM25, KRTAP5-2, CALHM6, HDAC2, TPT1P8, LYNX1, FUT4, CEP250, DSG4, PTP4A1, CMTM8, XKR6, PSCA, H2AZ2, FREM2, ARMCX4, DPY19L2P2, UTY, STRIP1, RIC3, NAALADL2, MPC1, TTC36, IQCH, TMEM178B,
SELENON, PDE11A, MICB, EHMT2, IFFO1, PAK3, CDKN2B, CTAGE6, RGMB, AHI1, VASH1, ENG, MAGI1, TENM2, BHLHE40, ATXN2, FBP2, HIBADH, LRRC37B, MAL, TJP1, DUSP8, SPEG, GATA6, LRRC58,
KTI12, CCT6B, TRMT61A, UVRAG, ELAPOR1, CD247, CHMP6, PPWD1, NCOA3, BEGAIN, DNASE1L2, LIMD1, LZTS2, ITPRID2, MYBPC1, MICAL2, KALRN, PTHLH, GTF2E2, MATN1, MYOM3, COL25A1, L3MBTL3, BDKRB1, KLHDC1,
PNKD, CFAP410, MIA2, PHRF1, ADAMTS9, ATP8B3, STX18, BTBD1, MEIS1, SHC3, RNF112, FAR2, HSFY1, TRMT2A, ADARB2, RUNDC3A, IQCF5, CYP46A1, BNIP3, NAV2, MRGPRF, LRCH1, DDX6, SLIT3, MAP3K14,
SUPT4H1, DPP6, MCM3AP, PGAP4, DPP10, HEY2, SMIM14, AVPR1A, SENP3, TLX3, KCND3, HLCS, RORB, CELF2, CYFIP2, PPP1R2, FAM53B, KIAA1671, NEDD9, FXYD6, MGMT, APOBEC3G, TTN, LSAMP, NOMO2,
SYT2, KCNN3, CD24, ZNF608, AVPR2, BAHD1, DUS4L, RUNX3, ELFN1, MYH2, KLK1, FAU, CARHSP1, SLC28A3, PKNOX2, NCF4, PHC2, CLK1, OSTM1, TMEM202, FRG1, SLC47A2, TMEM184B, PLCE1, MYH8,
FILIP1, UQCC2, NDUFS7, STEAP1, NEURL1B, NICN1, BCAN, DPH1, ISX, DHRS4L1, TMEM161B, CDKN2A, CD68, ZBED3, NCBP2L, DNAJC4, LGR4, PCDHGA7, RXFP1, TEX36, LRRC37A, TRIM16L, PSMD5
